Organism: Homo sapiens
Source: Enrichr library DGIdb Drug Targets 2024
Set type: protein targets of a drug or compound
Resource: https://dgidb.org/

Genes (9):
ADRA2A, ADRA2B, ADRA2C, ALDH1A1, EHMT2, HPGD, KDM4E, RGS4, VDR

Gene set: BRIMONIDINE
